Polyuria
Homo sapiens, Human Phenotype Ontology gene annotations

An increased rate of urine production.

Identifier: HP:0000103
Synonyms: Increased urine output
Parent terms: is a Abnormal urine output

Genes with this phenotype in their diseases (39):
- AQP2 (aquaporin 2): diabetes insipidus, nephrogenic, autosomal (OMIM:125800, 3/3)
- ATP1A1 (ATPase Na+/K+ transporting subunit alpha 1): hypomagnesemia, seizures, and impaired intellectual development 2 (OMIM:618314, 2/3)
- AVPR2 (arginine vasopressin receptor 2): diabetes insipidus, nephrogenic, X-linked (OMIM:304800, 3/3)
- BBS2 (Bardet-Biedl syndrome 2): Bardet-Biedl syndrome 2 (OMIM:615981, 1/1)
- BSND (barttin CLCNK type accessory subunit beta): Bartter disease type 4A (OMIM:602522, 1/1)
- CASR (calcium sensing receptor): neonatal severe primary hyperparathyroidism (OMIM:239200)
- CAV1 (caveolin 1): partial lipodystrophy, congenital cataracts, and neurodegeneration syndrome (OMIM:606721, 1/2)
- CILK1 (ciliogenesis associated kinase 1): Cranioectodermal dysplasia 6 (OMIM:621337, 3/3)
- CLCNKA (chloride voltage-gated channel Ka): Bartter disease type 4B (OMIM:613090)
- CLCNKB (chloride voltage-gated channel Kb): Bartter disease type 4B (OMIM:613090); Bartter disease type 3 (OMIM:607364)
- CLDN10 (claudin 10): HELIX syndrome (OMIM:617671)
- CLDN16 (claudin 16): renal hypomagnesemia 3 (OMIM:248250, 36/41)
- CTNS (cystinosin, lysosomal cystine transporter): nephropathic cystinosis (OMIM:219800, 9/14)
- CYP24A1 (cytochrome P450 family 24 subfamily A member 1): hypercalcemia, infantile, 1 (OMIM:143880, 7/10)
- FAM20A (FAM20A golgi associated secretory pathway pseudokinase): amelogenesis imperfecta type 1G (OMIM:204690)
- FBXO22 (F-box protein 22): Tayoun-Maawali syndrome (OMIM:621184, 1/15)
- HNF1A (HNF1 homeobox A): type 1 diabetes mellitus 1 (OMIM:222100)
- IL6 (interleukin 6): type 1 diabetes mellitus 1 (OMIM:222100)
- KCNJ1 (potassium inwardly rectifying channel subfamily J member 1): Bartter disease type 2 (OMIM:241200)
- KCNJ10 (potassium inwardly rectifying channel subfamily J member 10): EAST syndrome (OMIM:612780)
- KCNJ5 (potassium inwardly rectifying channel subfamily J member 5): familial hyperaldosteronism type III (OMIM:613677, occasional)
- LZTFL1 (leucine zipper transcription factor like 1): Bardet-Biedl syndrome 17 (OMIM:615994, 2/2)
- MAGED2 (MAGE family member D2): Bartter disease type 5 (OMIM:300971)
- NEK8 (NIMA related kinase 8): polycystic kidney disease 8 (OMIM:620903, 1/1); nephronophthisis 9 (OMIM:613824, 3/3)
- NPHP1 (nephrocystin 1): Senior-Loken syndrome 1 (OMIM:266900, 3/8); nephronophthisis 1 (OMIM:256100)
- NPHP3 (nephrocystin 3): nephronophthisis 3 (OMIM:604387, 7/16)
- NPHP4 (nephrocystin 4): Senior-Loken syndrome 4 (OMIM:606996); nephronophthisis 4 (OMIM:606966)
- PAX4 (paired box 4): maturity-onset diabetes of the young type 9 (OMIM:612225, 1/1)
- PLVAP (plasmalemma vesicle associated protein): diarrhea 10, protein-losing enteropathy type (OMIM:618183)
- RRAGD (Ras related GTP binding D): hypomagnesemia 7, renal, with or without dilated cardiomyopathy (OMIM:620152, 5/9)
- SARS2 (seryl-tRNA synthetase 2, mitochondrial): hyperuricemia-pulmonary hypertension-renal failure-alkalosis syndrome (OMIM:613845, 2/2)
- SLC12A1 (solute carrier family 12 member 1): Bartter disease type 1 (OMIM:601678)
- SLC12A3 (solute carrier family 12 member 3): Gitelman syndrome (OMIM:263800)
- SLC34A1 (solute carrier family 34 member 1): hypercalcemia, infantile, 2 (OMIM:616963, 11/14)
- SLC41A1 (solute carrier family 41 member 1): nephronophthisis-like nephropathy 2 (OMIM:619468, 2/2)
- SLC5A2 (solute carrier family 5 member 2): familial renal glucosuria (OMIM:233100)
- SON (SON DNA and RNA binding protein): ZTTK syndrome (OMIM:617140, 1/1)
- TMEM67 (transmembrane protein 67): nephronophthisis 11 (OMIM:613550)
- UMOD (uromodulin): familial juvenile hyperuricemic nephropathy type 1 (OMIM:162000, 2/4)

Genes in whose patients this phenotype was looked for and not seen (2):
- KL (klotho): tumoral calcinosis, hyperphosphatemic, familial, 3 (OMIM:617994, 0/1)
- ABCC8 (ATP binding cassette subfamily C member 8): maturity-onset diabetes of the young type 12 (OMIM:621196, 0/1)
